Maternal tudor
Homo sapiens, Enrichr library Pfam InterPro Domains

Set type: genes whose proteins contain a domain or belong to a family
Resource: ftp://ftp.ebi.ac.uk/pub/databases/interpro/

Genes (11):
- TDRKH (tudor and KH domain containing)
- RNF17 (ring finger protein 17)
- TDRD3 (tudor domain containing 3)
- AKAP1 (A-kinase anchoring protein 1)
- TDRD6 (tudor domain containing 6)
- STK31 (serine/threonine kinase 31)
- TDRD7 (tudor domain containing 7)
- TDRD5 (tudor domain containing 5)
- TDRD10 (tudor domain containing 10)
- IPR008191
- SND1 (staphylococcal nuclease and tudor domain containing 1)
